PD227487
Homo sapiens, Probes & Drugs

Targets (10):
- ALDH1A1 (aldehyde dehydrogenase 1 family member A1): biochemical pActivity 4.4
- CAWG_05553: cellular pActivity 6.49
- FTL (ferritin light chain): biochemical pActivity 4.45
- KMT2A (lysine methyltransferase 2A): biochemical pActivity 4.55
- LMNA (lamin A/C): biochemical pActivity 4.7
- MAPT (microtubule associated protein tau): biochemical pActivity 4.47
- MEN1 (menin 1): biochemical pActivity 4.55
- NPSR1 (neuropeptide S receptor 1): biochemical pActivity 5.0
- RORC (RAR related orphan receptor C): biochemical pActivity 4.45
- TIMM10 (translocase of inner mitochondrial membrane 10): biochemical pActivity 4.73
